# adult nervous system

Organism: Drosophila melanogaster
Source: FlyEnrichr library Anatomy GeneRIF
Set type: genes linked to the term through PubMed papers that mention both

Genes (15):
Fer2, ey, Lar, AGO1, Lk, elB, Ptp69D, dpp, hb, wg, foxo, noc, bsk, hth, sdk
